GO term: inner mitochondrial membrane protein complex
Species: Arabidopsis thaliana
Database: Gene Ontology annotations
Description: Any protein complex that is part of the inner mitochondrial membrane.
Identifier: GO:0098800
Parent terms: is a membrane protein complex; is a mitochondrial protein-containing complex; part of mitochondrial inner membrane
Child terms with annotated genes: PAM complex, Tim23 associated import motor (9); TIM23 mitochondrial import inner membrane translocase complex (28); m-AAA complex (3); mitochondrial inner membrane peptidase complex (3); TIM22 mitochondrial import inner membrane insertion complex (8); MICOS complex (3); uniplex complex (7)
Aspect: cellular component
Evidence codes: IDA direct assay

Genes annotated directly (2):
- AT1G22520 (MICOS complex subunit Mic10-like protein (DUF543)): part of, IDA PMID:26898467
- AT4G39690 (MICOS complex subunit): part of, IDA PMID:26898467

Further genes annotated to more specific terms (49):
- AR192 (Co-chaperone GrpE family protein)
- AT1G09575 (calcium uniporter-like protein (DUF607))
- AT1G18320 (Mitochondrial import inner membrane translocase subunit Tim17/Tim22/Tim23 family protein)
- AT1G23465 (Peptidase S24/S26A/S26B/S26C family protein)
- AT1G53530 (Peptidase S24/S26A/S26B/S26C family protein)
- AT1G57610 (calcium uniporter (DUF607))
- AT1G72170 (MICOS complex subunit, putative (DUF543))
- AT2G23790 (calcium uniporter (DUF607))
- AT2G35795 (Chaperone DnaJ-domain superfamily protein)
- AT2G36540 (Haloacid dehalogenase-like hydrolase (HAD) superfamily protein)
- AT2G36550 (haloacid dehalogenase-like hydrolase family protein)
- AT3G07910 (reactive oxygen species modulator-like protein)
- AT3G08980 (Peptidase S24/S26A/S26B/S26C family protein)
- AT3G09700 (Chaperone DnaJ-domain superfamily protein)
- AT3G25120 (Mitochondrial import inner membrane translocase subunit Tim17/Tim22/Tim23 family protein)
- AT3G29760 (Haloacid dehalogenase-like hydrolase (HAD) superfamily protein)
- AT3G49560 (Mitochondrial import inner membrane translocase subunit Tim17/Tim22/Tim23 family protein)
- AT4G26190 (Haloacid dehalogenase-like hydrolase (HAD) superfamily protein)
- AT4G32060 (calcium-binding EF hand family protein)
- AT4G36820 (calcium uniporter (DUF607))
- AT5G03030 (Chaperone DnaJ-domain superfamily protein)
- AT5G24650 (Mitochondrial import inner membrane translocase subunit Tim17/Tim22/Tim23 family protein)
- AT5G42610 (calcium uniporter (DUF607))
- AT5G55510 (Mitochondrial import inner membrane translocase subunit Tim17/Tim22/Tim23 family protein)
- AT5G61880 (Protein Transporter, Pam16)
- AT5G66650 (calcium uniporter (DUF607))
- ATOEP16-4 (Mitochondrial import inner membrane translocase subunit Tim17/Tim22/Tim23 family protein)
- ftsh10 (FTSH protease 10)
- FTSH12 (FTSH protease 12)
- ftsh3 (FTSH protease 3)
- MEE67 (Mitochondrial import inner membrane translocase subunit Tim17/Tim22/Tim23 family protein)
- MGE1 (Co-chaperone GrpE family protein)
- OEP16-3 (Mitochondrial import inner membrane translocase subunit Tim17/Tim22/Tim23 family protein)
- SD3 (import inner membrane translocase subunit)
- TIM10 (Tim10/DDP family zinc finger protein)
- TIM17-1 (translocase inner membrane subunit 17-1)
- TIM17-2 (translocase inner membrane subunit 17-2)
- TIM17-3 (translocase inner membrane subunit 17-3)
- TIM23-1 (translocase of inner mitochondrial membrane 23)
- TIM23-2 (translocase inner membrane subunit 23-2)
- TIM23-3 (translocase inner membrane subunit 23-3)
- TIM44-1 (translocase inner membrane subunit 44-1)
- TIM44-2 (translocase inner membrane subunit 44-2)
- TIM50 (Haloacid dehalogenase-like hydrolase (HAD) superfamily protein)
- TOM20-1 (translocase outer membrane 20-1)
- TOM20-2 (translocase outer membrane 20-2)
- TOM20-3 (translocase of outer membrane 20 kDa subunit 3)
- TOM20-4 (translocase of outer membrane 20-4)
- TXR1 (Protein Transporter, Pam16)
